Organism: Drosophila melanogaster
Source: FlyBase gene groups

Members (17):
Polr3D, Polr1C, Polr3G, Polr3I, Polr3K, Polr3F, Polr2L, Polr2H, Polr2K, Polr3H, Polr3B, Polr3A, Polr3C, Polr2E, Polr3E, Polr1D, Polr2F

Gene group: Rna polymerase iii (RNAPIII)
Identifier: FBgg0001648
Parent terms: subgroup of Rna polymerases (RNAP)
